Relations of Homo sapiens HOOK1 in curated interaction databases, through Pathway Commons

HOOK1 interacts with AARSD1 (IntAct/BioGRID) [PMID 28514442, 33961781]; AASS (BioGRID) [PMID 28718761]; AATK (IntAct/BioGRID) [PMID 35384245]; ABI2 (BioGRID) [PMID 28718761]; ABTB2 (BioGRID) [PMID 33961781]; ACACA (BioGRID) [PMID 28718761]; ACE (BioGRID) [PMID 28718761]; ACTR1A (BioGRID) [PMID 34079125]; AKTIP (IntAct/BioGRID/HPRD) [PMID 17353931, 18799622, 25416956, 26186194, 28514442, 28718761 and 5 more]; ALDH1A2 (BioGRID) [PMID 28718761]; ALOXE3 (IntAct/BioGRID) [PMID 28514442]; AMBRA1 (BioGRID) [PMID 30166453]; AMER1 (BioGRID) [PMID 28718761]; ANK3 (HPRD) [PMID 15823567]; ANKRD23 (IntAct/BioGRID) [PMID 32296183]; ANKRD28 (BioGRID) [PMID 28718761]; ANXA2 (BioGRID) [PMID 28718761]; AP1M1 (BioGRID) [PMID 32073997]; AP4B1 (IntAct/BioGRID) [PMID 28718761, 32073997]; AP4E1 (IntAct/BioGRID) [PMID 28718761, 32073997]; AP4M1 (IntAct/BioGRID) [PMID 28718761, 32073997]; APP (IntAct) [PMID 32814053]; ARF1 (BioGRID) [PMID 28718761]; ARFGAP2 (BioGRID) [PMID 28718761]; ATG2A (BioGRID) [PMID 28718761].
HOOK1 interacts with B2M (IntAct) [PMID 20064372]; BAP1 (BioGRID) [PMID 35446349]; BCCIP (BioGRID) [PMID 28718761]; BRPF1 (BioGRID) [PMID 28718761]; BSG (IntAct) [PMID 29423001]; C6orf141 (IntAct/BioGRID) [PMID 28514442, 33961781]; C9orf78 (BioGRID) [PMID 35241646]; CAPZA1 (BioGRID) [PMID 28718761]; CC2D1A (BioGRID) [PMID 28718761]; CCDC9 (BioGRID) [PMID 34133714]; CCT2 (BioGRID) [PMID 28718761]; CCT7 (BioGRID) [PMID 28718761]; CDC16 (IntAct/BioGRID) [PMID 28514442, 33961781]; CDC5L (IntAct/BioGRID) [PMID 17043677, 31413325, 32296183]; CDK4 (IntAct/BioGRID) [PMID 25416956, 25910212, 31515488, 32296183]; CDK5 (IntAct) [PMID 32814053]; CEP192 (BioGRID) [PMID 28718761]; CFAP184 (BioGRID) [PMID 33961781]; CFTR (IntAct) [PMID 36012204]; CIT (BioGRID) [PMID 31586073]; CLEC16A (BioGRID) [PMID 36538041]; CLTB (BioGRID) [PMID 34079125]; CRYL1 (IntAct/BioGRID) [PMID 28514442, 33961781]; CTIF (BioGRID) [PMID 28718761, 29395067]; CUL1 (BioGRID) [PMID 34133714].
HOOK1 interacts with CWF19L2 (IntAct/BioGRID) [PMID 32296183]; DBT (BioGRID) [PMID 28718761]; DCTN1 (BioGRID) [PMID 28718761]; DENND1B (BioGRID) [PMID 34133714]; DHX37 (BioGRID) [PMID 28718761]; DNMBP (BioGRID) [PMID 28718761]; DUSP16 (BioGRID) [PMID 33961781]; DYNC1H1 (BioGRID) [PMID 28718761]; DYNC1I2 (BioGRID) [PMID 28718761, 34079125]; DYNC1LI1 (BioGRID) [PMID 28718761]; ECD (BioGRID) [PMID 28718761]; EEF1AKMT3 (BioGRID) [PMID 33961781]; EGFR (BioGRID) [PMID 35384245]; EIF4ENIF1 (BioGRID) [PMID 28718761]; ENTR1 (BioGRID) [PMID 28718761, 29395067]; ESS2 (BioGRID) [PMID 34133714]; EXOSC7 (BioGRID) [PMID 34133714]; FAM161A (IntAct/BioGRID) [PMID 32296183]; FAM91A1 (BioGRID) [PMID 28718761]; FARP1 (BioGRID) [PMID 28718761]; FBN2 (BioGRID) [PMID 28718761]; FBXL9P (BioGRID) [PMID 26186194, 28514442]; FHIP1A (IntAct/BioGRID) [PMID 28718761, 34882091]; FHIP1B (IntAct/BioGRID/HPRD) [PMID 18799622, 28718761, 32073997, 34882091]; FHIP2A (IntAct/BioGRID) [PMID 28718761, 34882091].
HOOK1 interacts with FHIP2B (IntAct/BioGRID) [PMID 28718761, 34882091]; FOSL1 (BioGRID) [PMID 33961781]; FTL (BioGRID) [PMID 33961781]; GIT1 (BioGRID) [PMID 28718761]; GPATCH1 (BioGRID) [PMID 28718761]; GPR17 (BioGRID) [PMID 33961781]; GPRC5D (BioGRID) [PMID 33961781]; H2AZ2 (BioGRID) [PMID 35831314]; H3-4 (IntAct/BioGRID) [PMID 30021884]; HAUS1 (BioGRID) [PMID 28718761]; HAUS3 (BioGRID) [PMID 28718761]; HAUS4 (BioGRID) [PMID 28718761]; HAUS5 (BioGRID) [PMID 28718761]; HERC2 (IntAct/BioGRID) [PMID 26186194, 28514442]; HERC2P9 (BioGRID) [PMID 33961781]; HNRNPH1 (BioGRID) [PMID 28718761]; HNRNPLL (BioGRID) [PMID 34133714]; HOOK2 (IntAct/BioGRID/HPRD) [PMID 18799622, 34882091]; HOOK3 (IntAct/BioGRID/HPRD) [PMID 18799622, 28514442, 28718761, 32073997, 32296183, 33961781 and 1 more]; HSPH1 (BioGRID) [PMID 28718761]; HYOU1 (BioGRID) [PMID 28718761]; IFT20 (BioGRID) [PMID 29615496]; IFT22 (BioGRID) [PMID 28718761]; IFT27 (BioGRID) [PMID 28718761]; IFT46 (BioGRID) [PMID 28718761].
HOOK1 interacts with IFT56 (BioGRID) [PMID 28718761]; IFT74 (BioGRID) [PMID 28718761]; ITGAD (BioGRID) [PMID 33961781]; KAT5 (BioGRID) [PMID 34133714]; KATNB1 (HPRD) [PMID 18799622]; KIAA0232 (BioGRID) [PMID 28718761]; KIAA1671 (BioGRID) [PMID 28718761]; KIF1B (BioGRID) [PMID 28718761, 29395067]; KIF1C (BioGRID) [PMID 28718761]; KIF5B (BioGRID) [PMID 28718761, 35831314]; KIF5C (BioGRID) [PMID 28718761]; KLC1 (BioGRID) [PMID 28718761]; KLC2 (BioGRID) [PMID 28718761]; KLC4 (BioGRID) [PMID 28718761]; KRI1 (BioGRID) [PMID 28718761]; KRT19 (BioGRID) [PMID 28718761]; KRT38 (BioGRID) [PMID 33961781]; LENG1 (BioGRID) [PMID 34133714]; LENG8 (BioGRID) [PMID 28718761]; LMBR1L (BioGRID) [PMID 31073040]; LMO2 (IntAct/BioGRID) [PMID 25416956, 32296183]; LRP1B (BioGRID) [PMID 28718761]; LRP2 (BioGRID) [PMID 28718761]; MAPK6 (BioGRID) [PMID 26972000]; MAPRE1 (BioGRID) [PMID 35271311].
HOOK1 interacts with MCCC1 (BioGRID) [PMID 28718761]; MCCC2 (BioGRID) [PMID 28718761]; MCM4 (BioGRID) [PMID 35831314]; MEOX2 (BioGRID) [PMID 32296183]; MIF4GD (BioGRID) [PMID 33961781]; MRTFB (BioGRID) [PMID 28718761]; MTHFD1L (BioGRID) [PMID 28718761]; MTPAP (BioGRID) [PMID 28718761]; MYL6 (BioGRID) [PMID 28718761]; N4BP2 (BioGRID) [PMID 28718761]; NBN (BioGRID) [PMID 28718761]; NCAPH2 (IntAct/BioGRID) [PMID 28514442, 33961781]; NCKAP1 (BioGRID) [PMID 28718761]; NCOR1 (IntAct) [PMID 32814053]; NFKB1 (BioGRID) [PMID 28718761]; NFKBIE (BioGRID) [PMID 28718761]; NOC2L (BioGRID) [PMID 28718761]; NPAS1 (BioGRID) [PMID 33961781]; NUP43 (BioGRID) [PMID 28718761]; PC (BioGRID) [PMID 28718761]; PCCA (BioGRID) [PMID 28718761]; PCCB (BioGRID) [PMID 28718761]; PDZRN3 (BioGRID) [PMID 28718761]; PEX5 (BioGRID) [PMID 28718761]; PIAS2 (IntAct/BioGRID) [PMID 32296183].
HOOK1 interacts with PIPSL (BioGRID) [PMID 33961781]; PJA2 (BioGRID) [PMID 28718761]; PLEC (BioGRID) [PMID 28718761]; PLEKHA4 (BioGRID) [PMID 31091453]; PLEKHG7 (BioGRID) [PMID 33961781]; PPP2R3A (BioGRID) [PMID 28718761]; PPP2R5D (BioGRID) [PMID 28718761]; PPP6R3 (BioGRID) [PMID 28718761]; PRKN (BioGRID) [PMID 35987950]; PRMT5 (BioGRID) [PMID 35831314]; PRPF6 (BioGRID) [PMID 34133714]; PSMC1 (BioGRID) [PMID 28718761]; PTGES3L-AARSD1 (IntAct/BioGRID) [PMID 28514442, 33961781]; PXN (BioGRID) [PMID 34079125]; RAB21 (BioGRID) [PMID 28718761]; RAB5A (BioGRID) [PMID 34079125]; RABGGTB (IntAct/BioGRID) [PMID 26186194, 28514442, 33961781]; RAD50 (BioGRID) [PMID 28718761]; RBM14 (BioGRID) [PMID 28718761]; RBM22 (BioGRID) [PMID 34133714]; RBSN (BioGRID) [PMID 28718761]; RELA (BioGRID) [PMID 28718761]; RFXANK (BioGRID) [PMID 33961781]; RIMBP3 (BioGRID) [PMID 28718761]; RNF31 (BioGRID) [PMID 27545878].
HOOK1 interacts with RPS7 (BioGRID) [PMID 34133714]; RUBCN (BioGRID) [PMID 33961781]; SELENBP1 (IntAct/BioGRID) [PMID 28514442, 33961781]; SF3A1 (BioGRID) [PMID 35831314]; SIPA1L2 (BioGRID) [PMID 28718761]; SIPA1L3 (BioGRID) [PMID 28718761]; SLC25A11 (BioGRID) [PMID 28718761]; SMC4 (BioGRID) [PMID 35831314]; SNW1 (BioGRID) [PMID 34133714]; SOHLH1 (BioGRID) [PMID 33961781]; SRSF2 (BioGRID) [PMID 35831314]; ST3GAL6 (HPRD) [PMID 18799622]; SUFU (BioGRID) [PMID 28718761]; SULT1C4 (BioGRID) [PMID 33961781]; SVIL (BioGRID) [PMID 28718761]; SYCE1 (IntAct/BioGRID) [PMID 25416956, 33961781]; TBC1D7 (IntAct/BioGRID) [PMID 25416956, 31515488, 32296183]; TBK1 (BioGRID) [PMID 28718761]; TCP1 (BioGRID) [PMID 28718761]; TFIP11 (IntAct/BioGRID) [PMID 25416956, 31515488, 32296183, 34133714]; TJP1 (BioGRID) [PMID 35831314]; TJP2 (BioGRID) [PMID 28718761]; TMED5 (BioGRID) [PMID 28718761]; TNFSF13B (IntAct/BioGRID) [PMID 26186194, 28514442, 33961781]; TNIK (BioGRID) [PMID 28718761].
HOOK1 interacts with TRAK2 (BioGRID) [PMID 26186194, 33961781]; TRIP11 (IntAct/BioGRID) [PMID 27173435]; UBE2I (BioGRID) [PMID 34133714]; UBE3C (BioGRID) [PMID 28718761]; UBR5 (BioGRID) [PMID 28718761]; UBXN6 (BioGRID) [PMID 33961781]; UNKL (BioGRID) [PMID 34133714]; USP2 (IntAct/BioGRID) [PMID 25416956]; USP47 (BioGRID) [PMID 28718761]; USP54 (BioGRID) [PMID 28718761]; UTP14A (BioGRID) [PMID 34133714]; UTP14C (IntAct/BioGRID) [PMID 32296183]; VCP (BioGRID) [PMID 23383273]; VIM (BioGRID) [PMID 34079125]; VIRMA (BioGRID) [PMID 29395067, 29507755]; VPS11 (BioGRID) [PMID 35831314]; VPS13C (BioGRID) [PMID 28718761]; VPS16 (BioGRID/HPRD) [PMID 18799622]; VPS18 (BioGRID/HPRD) [PMID 18799622, 35831314]; VPS33A (BioGRID) [PMID 35831314]; VPS39 (BioGRID) [PMID 18799622]; VPS41 (BioGRID) [PMID 18799622]; VPS45 (BioGRID) [PMID 28718761]; WASHC2A (BioGRID) [PMID 28718761]; WASHC5 (BioGRID) [PMID 28718761].
HOOK1 interacts with WDHD1 (BioGRID) [PMID 35831314]; WDR62 (BioGRID) [PMID 28718761]; WHAMMP3 (BioGRID) [PMID 33961781]; YWHAH (IntAct/BioGRID) [PMID 36931259]; ZBED10P (BioGRID) [PMID 33961781]; ZBTB47 (IntAct/BioGRID) [PMID 32296183]; ZDHHC5 (IntAct) [PMID 31402609]; ZNF250 (IntAct/BioGRID/HPRD) [PMID 16189514]; ZNF326 (BioGRID) [PMID 28718761]; ZNF35 (IntAct/BioGRID) [PMID 32296183]; ZNF572 (IntAct/BioGRID) [PMID 32296183]; ZNF655 (IntAct/BioGRID) [PMID 32296183]; ZNF764 (IntAct/BioGRID) [PMID 32296183]; ZNF785 (IntAct/BioGRID) [PMID 25416956]; ZNF80 (IntAct/BioGRID) [PMID 32296183]; ZRANB1 (BioGRID) [PMID 35944360].
HOOK1 is in a complex with AKTIP (IntAct/CORUM) [PMID 14681455, 18799622, 32073997, 34882091]; FHIP1A (IntAct) [PMID 14681455, 32073997, 34882091]; FHIP1B (IntAct/CORUM) [PMID 14681455, 18799622, 32073997, 34882091]; HOOK2 (IntAct/CORUM) [PMID 14681455, 18799622, 32073997, 34882091]; HOOK3 (IntAct/CORUM) [PMID 14681455, 18799622, 32073997, 34882091]; PTPN11 (CORUM) [PMID 25331952]; VPS16 (CORUM) [PMID 18799622]; VPS18 (CORUM) [PMID 18799622]; VPS39 (CORUM) [PMID 18799622]; VPS41 (CORUM) [PMID 18799622].